Akap9
Mus musculus, miEAA, miRTarBase mature

microRNAs (9):
mmu-miR-124-3p, mmu-miR-15a-5p, mmu-miR-19b-3p, mmu-miR-223-3p, mmu-miR-26a-5p, mmu-miR-297a-5p, mmu-miR-324-3p, mmu-miR-7b-5p, mmu-miR-9-5p
